# Urinary tract obstruction

Organism: Homo sapiens
Source: Enrichr library DisGeNET
Set type: genes associated with a disease
Resource: https://www.disgenet.org

Genes (13):
ACE ADAMTS1 APRT AQP2 CD24 EMX2 HBEGF ICAM1 KLK4 KNG1 PAX2 SRD5A2 TSHZ3
